Organism: Homo sapiens
Source: Probes & Drugs

Targets (5):
- CA14 (carbonic anhydrase 14): biochemical pActivity 6.8
- CA2 (carbonic anhydrase 2): biochemical pActivity 7.19
- CA1 (carbonic anhydrase 1): biochemical pActivity 4.95
- CA12 (carbonic anhydrase 12): biochemical pActivity 8.33
- CA9 (carbonic anhydrase 9): biochemical pActivity 7.33

Compound: PD181931
